peptidyl-prolyl cis-trans isomerase activity
Candida dubliniensis CD36, Gene Ontology annotations

Catalysis of the reaction: peptidyl-proline (omega=180) = peptidyl-proline (omega=0).

Identifier: GO:0003755
Synonyms: cis-trans proline isomerase activity
Parent terms: is a cis-trans isomerase activity; is a catalytic activity, acting on a protein
Aspect: molecular function
Evidence codes: IEA electronic annotation

Genes annotated directly (3):
- CD36_85520 (uncharacterized protein): enables, IEA
- CD36_86340 (putative cyclophilin): enables, IEA
- CD36_86110 (putative cyclophilin): enables, IEA
